# isoprenoid metabolic process

Organism: Bos taurus
Source: Gene Ontology annotations
Aspect: biological process
Evidence codes: IDA direct assay; IEA electronic annotation; ISS sequence or structural similarity

The chemical reactions and pathways involving isoprenoid compounds, isoprene (2-methylbuta-1,3-diene) or compounds containing or derived from linked isoprene (3-methyl-2-butenylene) residues.

Genes annotated directly (5):
- BCO1 (beta-carotene oxygenase 1): involved in, IEA
- BCO2 (beta-carotene oxygenase 2): involved in, IEA
- GGPS1 (geranylgeranyl diphosphate synthase 1): involved in, IDA PMID:8051156; IEA
- NME1 (non-metastatic cells 1, protein (NM23A) expressed in): involved in, ISS; IEA
- PLPP6 (phospholipid phosphatase 6): involved in, ISS; IEA

Further genes annotated to more specific terms (66):
- RETSAT (retinol saturase)
- IDI1 (isopentenyl-diphosphate delta isomerase 1)
- PDSS1 (decaprenyl diphosphate synthase subunit 1)
- ADH1C (alcohol dehydrogenase 1C (class I), gamma polypeptide)
- PNPLA2 (patatin like phospholipase domain containing 2)
- RDH8 (retinol dehydrogenase 8)
- RDH13 (retinol dehydrogenase 13)
- RPE65 (retinoid isomerohydrolase RPE65)
- RDH12 (retinol dehydrogenase 12)
- DHRS3 (dehydrogenase/reductase 3)
- HSD17B6 (hydroxysteroid 17-beta dehydrogenase 6)
- CYP1A2 (cytochrome P450 family 1 subfamily A member 2)
- ALDH1A1 (aldehyde dehydrogenase 1 family member A1)
- ADH7 (alcohol dehydrogenase 7 (class IV), mu or sigma polypeptide)
- DHRS4 (dehydrogenase/reductase 4)
- FDPS (farnesyl diphosphate synthase)
- RDH16 (retinol dehydrogenase 16 (all-trans))
- A0A3Q1NIN1
- DGAT1 (diacylglycerol O-acyltransferase 1)
- DGAT2 (diacylglycerol O-acyltransferase 2)
- LRAT (lecithin retinol acyltransferase)
- RBP1 (retinol binding protein 1)
- HMGCR (3-hydroxy-3-methylglutaryl-CoA reductase)
- PDSS2 (decaprenyl diphosphate synthase subunit 2)
- RDH11 (retinol dehydrogenase 11)
- AWAT2 (acyl-CoA wax alcohol acyltransferase 2)
- FDFT1 (farnesyl-diphosphate farnesyltransferase 1)
- RDH14 (retinol dehydrogenase 14)
- HMGCS2 (3-hydroxy-3-methylglutaryl-CoA synthase 2)
- LIPE (lipase E, hormone sensitive type)
- TTR (transthyretin)
- ABCA4 (ATP binding cassette subfamily A member 4)
- LDLR (low density lipoprotein receptor)
- CYP26B1 (cytochrome P450 family 26 subfamily B member 1)
- SDR9C7 (short chain dehydrogenase/reductase family 9C member 7)
- DHRS9 (dehydrogenase/reductase 9)
- CYP2W1 (cytochrome P450 family 2 subfamily W member 1)
- CYP1B1 (cytochrome P450 family 1 subfamily B member 1)
- CEL (carboxyl ester lipase)
- MVD (mevalonate diphosphate decarboxylase)
- DHDDS (dehydrodolichyl diphosphate synthase subunit)
- COQ2 (coenzyme Q2, polyprenyltransferase)
- ALDH8A1 (aldehyde dehydrogenase 8 family member A1)
- PNPLA4 (patatin like phospholipase domain containing 4)
- LSS (lanosterol synthase)
- DPM3 (dolichyl-phosphate mannosyltransferase subunit 3, regulatory)
- ALDH1A2 (aldehyde dehydrogenase 1 family member A2)
- PNLIP (pancreatic lipase)
- SDR16C5 (short chain dehydrogenase/reductase family 16C member 5)
- DPM1 (dolichyl-phosphate mannosyltransferase subunit 1, catalytic)
- PMVK (phosphomevalonate kinase)
- SRD5A3 (steroid 5 alpha-reductase 3)
- HMGCS1 (3-hydroxy-3-methylglutaryl-CoA synthase 1)
- RDH10 (retinol dehydrogenase 10)
- CYP26A1 (cytochrome P450 family 26 subfamily A member 1)
- AKR1B1 (aldo-keto reductase family 1, member B1 (aldose reductase))
- ALDH1A3 (aldehyde dehydrogenase 1 family member A3)
- CRPPA (CDP-L-ribitol pyrophosphorylase A)
- RGR (retinal G protein coupled receptor)
- DPM2 (dolichyl-phosphate mannosyltransferase subunit 2, regulatory)
- ALDH3A2 (aldehyde dehydrogenase 3 family member A2)
- RDH5 (retinol dehydrogenase 5)
- MVK (mevalonate kinase)
- CYP1A1 (cytochrome P450 family 1 subfamily A member 1)
- DHRS7 (dehydrogenase/reductase 7)
- CYP26C1 (cytochrome P450 family 26 subfamily C member 1)

Identifier: GO:0006720
Synonyms: isoprenoid metabolism
Parent terms: is a lipid metabolic process
Child terms with annotated genes: terpenoid metabolic process (60); isoprenoid biosynthetic process (25); isoprenoid catabolic process (8); polyprenol metabolic process (2); terpene metabolic process (2)
